Organism: Homo sapiens
Source: Harmonizome dataset GO Biological Process Annotations 2023
Set type: biological process
Association: gene-biological process associations from curated gene annotations
Measurement: association by literature curation

Genes (11):
AZU1, CHRM1, DGKD, DGKH, F2R, GAP43, HTR2B, PARD3, PICK1, PLPP1, PRKD3

Set: protein kinase C-activating G protein-coupled receptor signaling pathway
The series of molecular signals generated as a consequence of a G-protein coupled receptor binding to its physiological ligand, where the pathway proceeds with activation of protein kinase C (PKC). PKC is activated by second messengers including diacylglycerol (DAG). (Gene Ontology, GO_0007205)
Link: http://amigo.geneontology.org/amigo/term/GO_0007205
